GO term: detection of stimulus involved in sensory perception
Species: Homo sapiens
Database: Gene Ontology annotations
Description: The series of events involved in sensory perception in which a sensory stimulus is received and converted into a molecular signal.
Identifier: GO:0050906
Synonyms: sensory detection of stimulus; sensory perception, sensory transduction of stimulus; sensory perception, stimulus detection; sensory transduction
Parent terms: is a detection of stimulus; part of sensory perception
Child terms with annotated genes: detection of chemical stimulus involved in sensory perception (486); detection of temperature stimulus involved in sensory perception (18); detection of light stimulus involved in sensory perception (17); detection of mechanical stimulus involved in sensory perception (31)
Aspect: biological process
Further genes annotated only to more specific terms: 541
Evidence codes: IEA electronic annotation

Genes annotated directly (2):
- PPEF2 (protein phosphatase with EF-hand domain 2): involved in, IEA
- PPEF1 (protein phosphatase with EF-hand domain 1): involved in, IEA
